Organism: Canis lupus familiaris
Source: Gene Ontology annotations
Aspect: biological process
Evidence codes: IBA biological aspect of ancestor; IEA electronic annotation

Genes annotated directly (6):
- B3GALNT1 (beta-1,3-N-acetylgalactosaminyltransferase 1): involved in, IBA
- FUT9 (fucosyltransferase 9): involved in, IEA
- MGAT2 (alpha-1,6-mannosyl-glycoprotein 2-beta-N-acetylglucosaminyltransferase): involved in, IEA
- MPDU1 (mannose-P-dolichol utilization defect 1): involved in, IBA; IEA
- ST3GAL4 (ST3 beta-galactoside alpha-2,3-sialyltransferase 4): involved in, IEA
- ST6GALNAC1 (ST6 N-acetylgalactosaminide alpha-2,6-sialyltransferase 1): involved in, IBA; IEA

Further genes annotated to more specific terms (3):
FBP1, FBP2, LALBA

GO term: oligosaccharide biosynthetic process
The chemical reactions and pathways resulting in the formation of oligosaccharides, molecules with between two and (about) 20 monosaccharide residues connected by glycosidic linkages.
Identifier: GO:0009312
Synonyms: oligosaccharide anabolism; oligosaccharide biosynthesis; oligosaccharide formation; oligosaccharide synthesis
Parent terms: is a oligosaccharide metabolic process; is a carbohydrate biosynthetic process
Child terms with annotated genes: disaccharide biosynthetic process (3)
